microRNA set: cell projection membrane
Species: Mus musculus
Database: miEAA, miRPathDB GO Cellular component mature

microRNAs (14):
mmu-miR-466f-5p, mmu-miR-675-3p, mmu-miR-27a-5p, mmu-miR-130b-3p, mmu-miR-34b-3p, mmu-miR-130a-3p, mmu-miR-301a-3p, mmu-miR-3079-5p, mmu-miR-499-5p, mmu-miR-7650-3p, mmu-miR-208b-3p, mmu-miR-1224-5p, mmu-miR-208a-3p, mmu-miR-1191b-3p
